microRNA set: chordate embryonic development
Species: Mus musculus
Database: miEAA, miRPathDB GO Biological process mature

microRNAs (3):
- mmu-miR-125b-2-3p
- mmu-miR-135a-5p
- mmu-miR-135b-5p
